Organism: Homo sapiens
Source: MSigDB 2026.2.Hs, GO molecular function

Members (15):
- ABCA3 (ATP binding cassette subfamily A member 3)
- ABCA4 (ATP binding cassette subfamily A member 4)
- ABCB1 (ATP binding cassette subfamily B member 1)
- ATP10A (ATPase phospholipid transporting 10A (putative))
- ATP10B (ATPase phospholipid transporting 10B (putative))
- ATP10D (ATPase phospholipid transporting 10D (putative))
- ATP11A (ATPase phospholipid transporting 11A)
- ATP11C (ATPase phospholipid transporting 11C (ATP11C blood group))
- ATP8A1 (ATPase phospholipid transporting 8A1)
- ATP8A2 (ATPase phospholipid transporting 8A2)
- ATP8B1 (ATPase phospholipid transporting 8B1)
- ATP8B2 (ATPase phospholipid transporting 8B2)
- CDC50A (cell division cycle 50 P4-ATPase accessory subunit A)
- CDC50B (cell division cycle 50 P4-ATPase accessory subunit B)
- MFSD2A (MFSD2 lysolipid transporter A, lysophospholipid)

Gene list: GOMF_FLIPPASE_ACTIVITY
flippase activity
Exact source: GO:0140327
